cytokinetic process
Rattus norvegicus, Gene Ontology annotations

A cellular process that is involved in cytokinesis (the division of the cytoplasm of a cell and its separation into two daughter cells).

Identifier: GO:0032506
Parent terms: is a cell cycle process; part of cytokinesis
Child terms with annotated genes: assembly of actomyosin apparatus involved in cytokinesis (8); cleavage furrow formation (8); cleavage furrow ingression (2); contractile ring contraction (1); mitotic cytokinetic process (31)
Aspect: biological process
Evidence codes: IBA biological aspect of ancestor; IEA electronic annotation; ISO sequence orthology; ISS sequence or structural similarity

Genes annotated directly (3):
- Anxa11 (annexin A11): involved in, IBA; ISO
- Myh9 (myosin, heavy chain 9): involved in, ISS; ISO
- Spast (spastin): involved in, ISS; IEA; ISO

Further genes annotated to more specific terms (43):
Alkbh4, Anlnl1, Arf1, Aurkb, Cep55, Chmp1a, Chmp1b, Chmp2a, Chmp2b, Chmp3, Chmp4b, Chmp4c, Chmp5, Chmp6, Chmp7, Cntrob, Gulp1, Iqgap2, Iqgap3, Ist1, Kif20a, Klhdc8b, Luzp1, Mitd1, Mtmr3,
Mtmr4, Pdcd6ip, Plec, Plk1, Racgap1, Rhoa, Rtkn, Snx18, Snx33, Snx9, Spart, Spire1, Spire2, Stx2, Ube2m, Vps4a, Vps4b, Zfyve19
